Set: Brachydactyly-syndactyly, Zhao type ORPHA:93409
Species: Homo sapiens
Database: Enrichr library Orphanet Augmented 2021
Set type: genes associated with a disease
Resource: http://www.orphadata.org/

Genes (101):
HOXC8, CCT3, FOXD1, HOXA11, SIX1, TPX2, HMX1, MNX1, EVX2, KIF7, HOXC10, ZIC2, AL589743, LHX8, MCM4, PAX3, TFAP2A, HOXA7, HOXA3, HOXD3, CDX2, DEPDC1, LBX1, CITED1, PRDM13,
DUXAP8, PIMREG, CDK4, PRC1, BARHL2, HOXC4, KIF18B, DLX5, MCIDAS, KIF4A, PRAC2, HOXC13, FOXD3, HOXC9, SP9, HOXD10, HOXC6, PRAME, EYA4, ERFE, GTSE1, HOXD13, HOXA10, CDC6, HOXC11,
HOXC5, TICRR, IQGAP3, ESX1, EXO1, HOXD12, IRS4, AC009336, PAICS, LHX9, HOXA5, PLAC1, HOXD9, HOXB8, AC243790, BIRC5, HOXA6, ALX1, C1QL4, ISL2, HOXD4, VAX1, SHOX2, HOXA13, FOXM1,
VAX2, HOXD11, ISL1, NBEAP3, QRFPR, FOXF2, PBK, DLL3, EN2, CDC25A, POU4F1, DLX1, CDC45, DLX2, GSC, HOXB13, CCDC140, ALX4, HOXB9, HOXD8, FBXL21P, TWIST1, POU3F2, PITX2, TRIP13,
GSTM3P1
